# GSK-1838705A

Organism: Homo sapiens
Source: DGIdb

Targets (4):
- ALK (ALK receptor tyrosine kinase): inhibitor; GuideToPharmacology, JAX-CKB
- IGF1R (insulin like growth factor 1 receptor): inhibitor; GuideToPharmacology
- INSR (insulin receptor): inhibitor; GuideToPharmacology
- RPS6KA1 (ribosomal protein S6 kinase A1): inhibitor; GuideToPharmacology
